Prevention of phagosomal-lysosomal fusion
Homo sapiens, Harmonizome dataset Reactome Pathways 2024

Link: https://reactome.org/PathwayBrowser/#/R-HSA-9636383
Set type: pathway
Association: protein-pathway associations from curated pathways
Measurement: association by literature curation

Genes (9):
- RPS27A (ribosomal protein S27a)
- HGS (hepatocyte growth factor-regulated tyrosine kinase substrate)
- RAB5A (RAB5A, member RAS oncogene family)
- VPS33B (VPS33B late endosome and lysosome associated)
- RAB7A (RAB7A, member RAS oncogene family)
- UBB (ubiquitin B)
- UBA52 (ubiquitin A-52 residue ribosomal protein fusion product 1)
- CORO1A (coronin 1A)
- UBC (ubiquitin C)
